hsa-miR-26b-5p (part 3 of 3)
Homo sapiens, DIANA-TarBase v9

Targets supported by HITS-CLIP, PAR-CLIP, continued:
HP1BP3 ARL5B EPAS1 QRICH1 CMTR2 TGFBR2 MYL12B EXOSC10 TRIM9 CEP76 ADGRL1 PFKFB2 TRIO KCNK1 CREBRF TLK1 KLHDC3 SYT4 BTBD3 BLTP3A UBE2R2 NCAPH ABHD5 ERGIC1 TRA2B
CAPNS1 NONO ABCD3 RRM2B HCN2 WAC ALDH1B1 MYC NSA2 RANBP2 ORC4 NETO2 FUBP1 MBNL2 CD48 PDIA3 CPNE1 PRR11 TOPORS U2SURP PRKCSH RWDD4 XPOT DCAF6 LARP4
AHNAK2 ME2 LRRC58 SNX17 NKTR BTBD10 NDFIP1 RNF169 SMIM15 RAB39A IRF2BPL BID NDUFS4 FAM220A COA7 CDCA4 RAB3B POLR3A HADHB ORC6 RALGAPB GOLGA4 RMDN3 EIF3D ENSG00000285526
EXD2 SMARCA4 UBE4A MED25 MED28 MAEA CDCA2 VDAC2 IKZF2 RPS6KB1 ZNF263 DHX9 NUDT19 PON2 SIRT1 DAG1 TANK H3C1 KATNAL1 ITGAV HMBOX1 CDC42BPB SLC61A1 SP2 CAMKK2
NOP9 DBT RHOBTB1 INO80D LRP10 WSB1 CFH SRSF5 PRDX4 ZNF431 PPP4R3A CSTF1 DDX17 COPG1 IPMK CORO1C UBQLN2 NRIP1 RAB11FIP4 COMMD10 POMK KAT6A RYBP USF1 JKAMP
RMDN1 PSMD2 PPP2CA ARHGAP35 SNX14 UTP3 NDEL1 XPR1 SLC25A24 CDKL5 PSMC3IP ACBD5 CNOT1 LIMA1 PNN UBE2E2 SAMD8 MYPOP ZNF268 PXN ZNF100 TM7SF3 IPO7 TTC17 KLF11
LSM8 KCTD12 ATL3 GOSR1 TBC1D15 ETV5 HSPG2 MBTPS1 PWWP2A MCCC1 GORAB PGM1 BLZF1 TBL1XR1 PPM1A GLG1 RPAP2 BCL9L EXTL3 CDC27 FOXJ2 KIF23 NAA15 CASZ1 LMBRD2
ATRN KIF5B ZNF562 SBDS IGF1 DKK1 RBM8A TMPPE MAP3K5 RAB22A STEAP3 SMPD4 CEBPZ CKS2 ZNF507 ATP9B EIF3J IFT38 GNB4 MEF2A REV3L GPCPD1 BROX MPHOSPH9 FERMT2
ZFTA SACK1D MPRIP COMMD5 PSAP MESD PTK2 MSL1 PPP1R9A COL12A1 RAB5IF FMNL2 FGF2 FBXO10 MORC2 GTF3C5 CCDC88A UBA1 NPTX2 L3MBTL2 URB1 TET2 ERG28 B4GALT5 IGF2BP1
RAB18 TPX2 ATP11A LRRTM4 GRB2 SPOPL FOXO3 UACA U2AF2 SKP1 MAD2L1 MR1 PABPC3 TTI1 CMIP DDI2 OSBPL10 LAMP2 PLXNB2 ATR GRAMD1A MEX3A KIAA2013 NUP93 RDH11
CELF1 LMTK2 ANXA7 CDK8 FOXK2 MICOS10 ACTN1 PRDM1 CHAF1A EPB41L2 LBR KMT2B UPF2 CHIC2 DYRK1A USP33 NDRG4 BRPF3 CDS1 DHX16 GBE1 FAM32A ADSL NR2C1 LOC112694756
ZNF827 LRBA CDK13 DIAPH3 CLSTN3 PPP2R5A BOD1 ARFGEF2 CELF2 SNX3 IFT80 SURF4 RNF43 DSEL NLN GPN2 UBN1 TMEM245 MCTS1 PPP1R10 ICMT THUMPD1 NDFIP2 DPP8 NUP155
CARMIL1 SH3D19 PAXBP1 PITPNM3 NAA30 GTF3C4 NELL2 WNK1 ARPC4 CALM1 PCNX3 CRYZL1 CANX VAMP3 SMAD5 TARDBP HK1 CCNT2 CD99L2 MSN RESF1 PPP6C ZFAND3 SMAD1 ATF6B
ARF1 DCAF10 HNRNPK TXNDC12 MAP3K7 ETV3 POLQ NOTCH3 CCT5 AGFG1 HCFC2 AKAP9 LDLR MGAT4A DEGS1 NECTIN4 SPTBN1 HS2ST1 H2BC21 PDPR VPS8 SPATS2L PSMB4 GLS ITPRIPL2
TMPO MLLT10 DDHD2 PTTG1IP SMARCAD1 CIC INTS8 RANBP10 IARS1 NEMF VDAC1 ASPH RALBP1 C5orf24 LPP STAMBPL1 SRSF10 CAP1 ZNHIT6 CDR2L PNPLA6 ROBO1 UBR4 IRF2BP2 ATXN1L
EIF3A LIN7C BCLAF1 CUTA CACUL1 RSBN1L PHF10 LUZP1 PRPF8 SLC38A1 DNM2 CPNE8 SMG7 CCDC59 SYTL4 SMCO4 APLP2 MCM6 GATAD2B FKBP4 RTRAF SP1 CGGBP1 LGR4 ENSG00000285253
GTF2E2 NDUFB6 TUBA1B EMC4 CDC20 SLC25A16 SCN3A ARHGAP29 PDIA4 CD2AP SEC24B GSK3A FRMD6 RANBP9 HIC2 ANPEP H2AZ2 TTBK2 RAPH1 TUFT1 COX16 CREB3L2 CDK9 SUSD1 TOB1
CAPRIN1 UHRF2 AFF1 ZCCHC24 ARMH3 CXXC4 EIF1 LYSMD1 IMMP1L YLPM1 REL CUL3 RHOQ GOLPH3L RAB6A FERMT1 METTL2A ZNRF3 CREBL2 ZFX NASP MIER2 MLXIPL WSB2 SPATA13
SUPT20H USP7 LTN1 CXXC1 PCMTD1 HNRNPD MRFAP1 ZC3HAV1L UNKL GSTCD LCLAT1 CWF19L1 EMC2 CPSF3 SF3A3 KNL1 ANKRD50 MAP2K1 KCTD3 CREBBP ADAM17 CD44 FOSL2 ZNF503 EGFR
MYO18A ABL2 GALNT5 YBX1 INSIG1 JARID2 EDEM3 TANC2 ISCU ZNF518B RBAK MAN2B2 VPS4A COPS4 MBTD1 GNB1 CD9 FGFR1OP2 CUL4B BLTP1 CKAP2 SCAF4 MED1 FOXJ3 HEG1
TBC1D14 SMG5 ARMC10 SOCS5 HNRNPH2 NUP85 TXNDC11 HNRNPA2B1 FLNB SPTSSA CENPF EP400 MAP7 SLC7A6 CBFA2T2 DNM1L ADCY1 MMADHC ZFAND5 PRRC2C ARF4 URM1 IK AIMP1 VMA21
DIAPH2 SLC25A37 GSTK1 DDX3X ENPP5 CABIN1 CD164 PMEPA1 COG3 TUFM ARCN1 DCAKD KLF12 ZNFX1 POLE PSEN1 ARK2N MTHFD2 USP21 CPEB3 HBS1L VPS37B HMGXB4 NFATC2IP CDK2AP1
FAM222B RAB5B PTBP3 RABEP1 RBMXL1 CDC5L SMC2 RELCH CPD ST7L DHCR24 POLR1C RSRC2 ANP32E IFIT5 SLC7A1 POC1B-GALNT4 SPTBN2 MFAP1 KBTBD2 PRKAA2 SH2D3A ACVR1C MEX3B JPT2
TMEM91 TYW3 THOC2 LZTS2 RNF4 RAP2C NR1D2 DST FBXW7 ZMAT2 TTPAL RNF11 DCUN1D5 SLC36A4 RC3H1 DISP1 USP38 CLPTM1L SMAD2 FASTKD2 DSG2 PHC2 DLG3 FNBP4 SLC35D1
HMGCS1 PROCR SSX2IP NCOA1 BTBD6 MSH6 LEPROTL1 OLFM1 LRP12 USP24 HLCS SUSD6 RRAGA SAE1 LIFR WWC1 PSMA2 STAT3 ARHGAP12 SMOC1 HDIP1 ASXL2 PHLDA1 LSG1 KDM6B
DOP1A APPBP2 EPC1 ARL6IP1 TGFBR1 KLHL11 PDE3A TENT4B LDB1 ZXDC PDCD11 YTHDF1 GPHN SLC35E1

Targets supported by HITS-CLIP, PAR-CLIP, qCLASH (105):
- AAK1 (AP2 associated kinase 1)
- AGO2 (argonaute RISC catalytic component 2)
- AKAP12 (A-kinase anchoring protein 12)
- ARHGAP32 (Rho GTPase activating protein 32)
- ARID1B (AT-rich interaction domain 1B)
- ARL2BP (ARF like GTPase 2 binding protein)
- ARL4C (ARF like GTPase 4C)
- ATIC (5-aminoimidazole-4-carboxamide ribonucleotide formyltransferase/IMP cyclohydrolase)
- ATP5F1B (ATP synthase F1 subunit beta)
- ATP5MC3 (ATP synthase membrane subunit c locus 3)
- BAG4 (BAG cochaperone 4)
- BAZ1B (bromodomain adjacent to zinc finger domain 1B)
- BCAT1 (branched chain amino acid transaminase 1)
- BMAL2 (basic helix-loop-helix ARNT like 2)
- CAPZA1 (capping actin protein of muscle Z-line subunit alpha 1)
- CBL (Cbl proto-oncogene)
- CDK5RAP3 (CDK5 regulatory subunit associated protein 3)
- CHAC1 (ChaC glutathione specific gamma-glutamylcyclotransferase 1)
- CHD1 (chromodomain helicase DNA binding protein 1)
- CLTC (clathrin heavy chain)
- CNIH1 (cornichon family member 1)
- COPB1 (coat protein complex I subunit beta 1)
- CPEB2 (cytoplasmic polyadenylation element binding protein 2)
- CPOX (coproporphyrinogen oxidase)
- CTSC (cathepsin C)
- DCP1A (decapping mRNA 1A)
- DUSP5 (dual specificity phosphatase 5)
- DUSP6 (dual specificity phosphatase 6)
- DYNC1H1 (dynein cytoplasmic 1 heavy chain 1)
- EIF3I (eukaryotic translation initiation factor 3 subunit I)
- EIF4EBP2 (eukaryotic translation initiation factor 4E binding protein 2)
- ERO1A (endoplasmic reticulum oxidoreductase 1 alpha)
- ETF1 (eukaryotic translation termination factor 1)
- FANCM (FA complementation group M)
- GALNT10 (polypeptide N-acetylgalactosaminyltransferase 10)
- GFPT1 (glutamine--fructose-6-phosphate transaminase 1)
- GNG5 (G protein subunit gamma 5)
- HAT1 (histone acetyltransferase 1)
- HAUS1 (HAUS augmin like complex subunit 1)
- HIC1 (HIC ZBTB transcriptional repressor 1)
- HNRNPA3 (heterogeneous nuclear ribonucleoprotein A3)
- HSP90AA1 (heat shock protein 90 alpha family class A member 1)
- HSPA4L (heat shock protein family A (Hsp70) member 4 like)
- HSPA8 (heat shock protein family A (Hsp70) member 8)
- IER3 (immediate early response 3)
- ITPRID2 (ITPR interacting domain containing 2)
- KLHL42 (kelch like family member 42)
- KNSTRN (kinetochore localized astrin (SPAG5) binding protein)
- LAPTM4B (lysosomal protein transmembrane 4 beta)
- MED13 (mediator complex subunit 13)
- MKNK2 (MAPK interacting serine/threonine kinase 2)
- MRPL15 (mitochondrial ribosomal protein L15)
- MT-ND1 (mitochondrially encoded NADH dehydrogenase 1)
- MT-ND4 (mitochondrially encoded NADH dehydrogenase 4)
- MTMR4 (myotubularin related protein 4)
- MTPN (myotrophin)
- NUCKS1 (nuclear casein kinase and cyclin dependent kinase substrate 1)
- PABPC1 (poly(A) binding protein cytoplasmic 1)
- PAICS (phosphoribosylaminoimidazole carboxylase and phosphoribosylaminoimidazolesuccinocarboxamide synthase)
- PCSK9 (proprotein convertase subtilisin/kexin type 9)
- PGAM1 (phosphoglycerate mutase 1)
- PIGT (phosphatidylinositol glycan anchor biosynthesis class T)
- PPIF (peptidylprolyl isomerase F)
- PPP1CC (protein phosphatase 1 catalytic subunit gamma)
- PPP2R5C (protein phosphatase 2 regulatory subunit B'gamma)
- PPP4R1 (protein phosphatase 4 regulatory subunit 1)
- PSMB2 (proteasome 20S subunit beta 2)
- RAB10 (RAB10, member RAS oncogene family)
- RAPGEF2 (Rap guanine nucleotide exchange factor 2)
- RCC2 (regulator of chromosome condensation 2)
- RCOR1 (REST corepressor 1)
- REEP3 (receptor accessory protein 3)
- REEP4 (receptor accessory protein 4)
- RPLP0 (ribosomal protein lateral stalk subunit P0)
- SFPQ (splicing factor proline and glutamine rich)
- SLAIN2 (SLAIN family member 2)
- SLC1A1 (solute carrier family 1 member 1)
- SLC38A2 (solute carrier family 38 member 2)
- SLC7A5 (solute carrier family 7 member 5)
- SLTM (SAFB like transcription modulator)
- SMC3 (structural maintenance of chromosomes 3)
- SRSF1 (serine and arginine rich splicing factor 1)
- STT3B (STT3 oligosaccharyltransferase complex catalytic subunit B)
- SWAP70 (switching B cell complex subunit SWAP70)
- SZT2 (SZT2 subunit of KICSTOR complex)
- TET3 (tet methylcytosine dioxygenase 3)
- TNPO1 (transportin 1)
- TNPO3 (transportin 3)
- TNRC18 (trinucleotide repeat containing 18)
- TOMM20 (translocase of outer mitochondrial membrane 20)
- TPT1 (tumor protein, translationally-controlled 1)
- TRAM1 (translocation associated membrane protein 1)
- TSPYL2 (TSPY like 2)
- UBE2G1 (ubiquitin conjugating enzyme E2 G1)
- UBN2 (ubinuclein 2)
- UBR5 (ubiquitin protein ligase E3 component n-recognin 5)
- USP10 (ubiquitin specific peptidase 10)
- USP15 (ubiquitin specific peptidase 15)
- VLDLR (very low density lipoprotein receptor)
- YWHAE (tyrosine 3-monooxygenase/tryptophan 5-monooxygenase activation protein epsilon)
- ZCCHC14 (zinc finger CCHC-type containing 14)
- ZCCHC3 (zinc finger CCHC-type containing 3)
- ZFC3H1 (zinc finger C3H1-type containing)
- ZNF107 (zinc finger protein 107)
- ZNF414 (zinc finger protein 414)

Targets supported by HITS-CLIP, qCLASH (48):
ABT1, ASAP2, ATP5F1E, CD24, CRNKL1, DEPDC1B, DHX38, DIP2B, DOCK9, DTWD2, E2F3, FHIP2B, FUT4, GNE, HSPA9, IARS2, IDE, IDS, IQGAP1, LRRC7, MT-CO2, MT-CO3, MT-CYB, MT2A, NPAT,
NSUN2, OPA1, PLK2, PRKCA, PTPRM, RALGAPA2, RGPD5, RGPD6, RPL13A, RPL9, RPS3A, SDC4, SLC40A1, SRP68, SYDE1, SYNJ2BP-COX16, TCP1, TGFA, TMEM167A, TMX2-CTNND1, TRIM33, TUG1, VPS26A

Targets supported by Microarrays (826):
H2BC10, CBY1, GPR22, CEND1, S100A7A, PAQR4, STARD5, RNASE1, PRR7, QPRT, EBNA1BP2, FLJ20712, PQBP1, CASP9, PHGDH, GKN1, GPR135, BABAM1, NKX3-2, GPX4, ALPK3, GDE1, AGTR1, PBLD, CCDC25,
SIX1, GSTT2B, RAI14, IL33R, FTH1P8, PCLAF, RRS1, TMEM187, TAS2R9, MRPS28, KRT18P11, MMP8, TNP2, TMEM230, DEFB4A, AOC1, LBH, CHST7, PHLDA2, ABCB6, ACSF2, RPL21P64, ZBTB25, GINS4, ERCC6L,
COPZ2, PRY, DNAJA3, NMRK2, VEGFD, CARS2, HOXB1, NTNG1, SEC61G, ALX1, CRTAM, HGD, MORC4, ETV4, OR10H5, GSDME, RAPGEF4, FARP1, NR2E1, STUB1, HMGN5, CRADD, SULT1B1, P2RY6, RBMY1HP,
VNN2, COLEC12, SUPT3H, NRN1, DCUN1D2, SMPD3, KRTAP5-7, CYP2D6, TRGC1, OAZ2, LIAS, MRPS17, DGAT1, DYNC2LI1, OR2F2, PDGFB, POTEKP, POP4, GADD45A, ZKSCAN7, WRAP73, TMCC2, PMP22, RIPK4, TERF2,
TMEM208, PCBP3, CFI, NR0B2, ARPP19P2, SDHAF3, S100A1, SUGCT, KRT4, FBLN5, HSPB7, GP1BB, ARMC7, MCUB, TYMS, OFD1, SAXO6, CPN2, RBMY1B, DPF3, UGT2A1, ANO2, NDUFB1, PMCHL1, TRIOBP,
BOLA2B, OR10H1, INHA, TRIM6-TRIM34, CCDC170, EIF4A3, GABRE, CLTA, PVALB, CYP2F1, ALG3, TMEM165, ECH1, COL4A5, GALR2, OR2J3, OTC, RNASET2, GRTP1, MAGEA11, AMDHD2, RELB, MIR22HG, UBB, RBMS2P1,
TRPC7, CARD14, DUSP12, LY6D, NDUFS7, RACGAP1, WARS1, SLAMF1, ANKRD40CL, UQCRC2, RPL17P34, PRYP4, ABCD1, IL3, FANCC, ROGDI, SLC67A2, UPF3B, AC135895.1, TGM1, DPM1, HEMK2, OSTF1, FIG4, DDB2,
FMO3, PRR4, APOBEC3G, NUDCP1, HADH, SCGB1D2, RBMY1F, MPDU1, LAMP3, KHK, BRSK2, ZMAT4, GRIK2, CXCL9, RSRP1, PNMT, HOXA10, METRN, TPRKB, KRT18, EFNA2, USP20, MLNR, ADAM29, BBLN,
DCTN3, TP53TG5, ZNF549, EED, OR1A2, UFC1, CDKN2D, LOC102724642, IKZF1, BLNK, GCNT2, MMP10, PDLIM1, OXSR1, CA9, ZNF324B, PPP1R14BP3, CES3, SRSF9P1, THAP3, SIX5, NCBP1, UXT, S100A2, GRB7,
TSFM, ARNT2, PRDM13, ACOX2, ANKRD13C-DT, RPL39, NAE1, ZFPM2, CPA1, RAB23, STXBP3, MT1M, SLC6A9, TRIM22, TCTN2, HOXC4, ENSG00000218175, HAGH, ATP1A3, BRDT, OR10H2, FUT8, NAA40, SERPINB2, CHST4,
PSMC1P11, COX7A2L, FAM193A, DYNC2I1, SMN1, GPR27, TMEM74B, TNFRSF11A, EVI2A, DCSTAMP, CST3, ID1, CYP27B1, FOLR2, NDUFB4P12, TNS4, VDAC1P2, DSC1, GSTA1, BCL3, SIRAL2, IL12A, FAHD2A, NDUFA1, MGST3,
C11orf16, COQ2, NFKBIE, GPR39, CRYGC, OTULINL, PSMC1, LRRC2, NOP10, GTF2IRD2B, CREG1, ITM2A, TRAPPC3, SERPINB1, TRAF1, GTF2IRD2P1, GPC4, SNORA70I, PEX11A, GAS2, TAGLN3, CRIP2, PKN1, CHST12, GET1,
ARFRP1, GNRHR, DUSP21, PCOTH, SELENBP1, DNAJA1P4, ACBD3, SRP9P1, B3GALT1, GAL3ST1, CST2, PNOC, S100A7, SSX7, PRKN, ERCC8, GALNT11, HSD11B1, HMOX1, MCTP2, ADAM18, ARHGEF5, ELAVL3, ZNF573, PRR14,
FDXR, FGFR3, COL15A1, PLCH2, RPGRIP1, NTSR1, PTRH2, MGP, CASQ1, PMF1-BGLAP, NAT1, IFITM3, SMAD6, RAMP2-AS1, TXK, IFRD2, ATF3, GLI2, MNDA, FAM3A, BOLA2, NELFE, CCNDBP1, POLR2G, C1orf216,
RAB27A, HSF1, BGLAP, VAV1, IRGC, IGSF6, PHKA2, OR2W1, ZNF862, SLC22A8, INO80B, YAP1, KRT18P35, KRTAP5-3, MINAR1, AC017104.3, TULP2, SLC1A6, STX12, ZNF672, SLC6A16, GPR17, GRB14, TARBP2, POTEE,
DHX30, ANKRD36B, SH3BP1, H2BC18, SNAI1, CCDC181, POM121L1P, TRIM58, CXCR6, TSHB, CTNS, SNORA70, CACNA1S, POU4F1, RPS6KB2, CYP11B2, RBM41, ZNF468, ANAPC1, RUVBL1, LILRA4, LRRC17, HOXB7, HSD17B14, KCNN2,
TIMM10, TRPV6, CASP8, RBMY1J, RAB3A, GPR183, ACADSB, SI, S100P, CRYL1, ELOA2, KRT8P14, ABCA6, TRPM1, RCBTB2, KHDC1L, CNN3P1, POTEF, DERA, CASP7, C5AR1, TESK1, LOC124900430, TFPT, CYTIP,
MRPS34, SUPT5H, IBSP, ZNF23, JCAD, CBLC, MRPL18, CLEC2B, SLC25A28, ZNF696, LCAT, PABPN1P1, VTN, CRYAA, INPP5J, CDH5, RAB36, TOR4A, CPA4, POU2F3, MUC7, TOM1L2, IL1R2, CCDC144A, SERPINI2,
CYP4F11, RXFP3, MAGEC3, HSD17B11, ADAP2, POLR2H, IL17RC, IL22RA1, TLX3, CXCL13, KRT32, CCL7, KEAP1, DDX25, RBMY1A1, C6orf15, NUBP2, LIG1, NPRL2, TRIM6, RPL7P27, SNRPN, ZNF584, H1-3, BORCS6,
C1QTNF1, LYZ, TMSB15A, SCGB1D1, KREMEN2, SLCO1B1, KLRC4, FCN2, ENSG00000220506, CRLF1, USP6, SERPINH1, POTEM, CXCR1, DEFB4B, SIDT1, ZNF548, PODNL1, FOLH1B, MEP1A, WDR83OS, ACADS, AAMDC, FASLG, SND1,
CYP4A22, NARS2, CEMP1, USP18, PMF1, STAT6, RABGGTA, WDR25, SUSD5, DEFA1B, IFI44, C1D, EIF6, ZNF225-AS1, KRTAP5-8, TSPAN12, CA1, AGMAT, SCARA3, POMP, ELAPOR1, ABCG4, GADD45GIP1, TAGLN, USP32P1,
GSTT2, FOXE1, DEFA3, ZNF140, ROM1, ACTR5, LRP4, LMCD1, DCTPP1, RNASE6, GFOD2, ZSCAN31, RPL17P39, CEP83, C1GALT1C1, ST8SIA1, FOXF2, SPATA6, IL13RA2, MTERF1, EEF1E1-BLOC1S5, SLC35C1, C1QB, POLD4, TSGA10,
NXPH4, PNKP, CPB2, HSD17B2, ZNHIT1, RTL8A, RASIP1, THOC7, KRT18P28, COA4, KRT8, KLHL21, POGLUT2, DPPA4, EIF2B1, SNAPC5, ZNF480, CYLC2, RPL6, EMP3, CADM1, RPA3, IL36RN, STX1A, NDUFA5,
CACNG3, GPR63, UNC93B1, GALT, NDUFB4, GDF11, FKBP2, DCHS2, IFNG, IMPG1, F13B, KCTD9P2, SPC25, TAC3, FOLH1, CELA3B, ARL4AP1, SLC22A13, FGF23, FBXL6, CXCL6, BUD31, POM121L3P, SLC2A6, IL20RA,
DYRK3, GGH, CH25H, GALR3, GTF2A1L, PRYP3, TRAPPC13, CNTRL, VIPAS39, RAD51C, SLC28A1, UBQLN3, STK26, BATF, GREM2, SLC17A5, RORC, ARL4AP5, TMPRSS6, MAFG, ANAPC13, TAS2R10, IMP3, SFRP4, KHDC1,
SLC38A6, MTERF4, SNHG17, PDGFRL, PIK3CG, TSPAN3, HPS4, ISOC2, MFSD12, ZBED1, DEFA1, FOXD2, TEAD3, WASHC3, GALK1, LHX6, PDHA2, PMCHL2, SOHLH2, GET3, INSL4, EFNA4, PDE11A, SNRPC, L1CAM,
PCCB, MAGEA9, MB, POM121L15P, ERAP2, SPRR1A, P2RX2, APOO, KCNH4, CA11, AP5Z1, GNB5, APOF, PRY2, ZNF133, TRIM68, FRS3, KRT18P23, TCN1, FKBP9P1, TTC3P1, IGFLR1, SCAND2P, KLRC2, HMGB3P19,
ARFIP2, DUT, HSD3B1, POU4F3, SRP14, NOX3, DHODH, TMPRSS11E, RABL3, SV2B, ZKSCAN3, MAP1LC3C, TP53I3, HNRNPA3P17, KCNF1, AGT, CISH, ASF1B, CDK2AP2, PARK7, SAMD14, KIF22, INPP5A, LACTB2, SLC27A6,
POFUT2, DUSP7, TINF2, MARCHF3, PLCB2, CTDNEP1, ARL17A, TRAM2, CHMP6, NYX, VDAC1P1, TRAPPC6A, RBM3, UFSP2, EAF2, SORCS3, PACRG, KCNA5, CD28, ENSG00000211683, KLRC1, ENDOG, HSF2, LOC105377203, ZNF556,
KRT222, SLC34A2, POTEJ, ELOVL2, LGMN, VPREB1, TRIB3, MYOG, TRMT2A, CCL27, SMYD2, MRPL58, ZNF81, CDH9, CAPN9, MPC1, IL7R, DRD3, EMC3, NKX2-2, CCR6, HROB, EPPIN, ANKRD36BP1, GTF2IRD2,
CMC4, GTPBP4, MED9, CPM, DELEC1, ODAM, TUSC3, GLRX, FCGR1BP, RPLP1, LRFN3, ENSG00000214265, MRPS15, PAQR6, RNU6-1245P, INPP5K, CRELD1, PIDD1, NKX2-5, CSN3, CNTLN, SNURF, SLC2A4RG, KIR3DX1, ZSCAN26,
LRPAP1, GLRXP3, FAHD2B, LRRC20, GNB3, TAX1BP3, HSF4, WFDC6, PAPPA, ADGRE5, INKA2, CTSV, LRRC8E, TPT1P8, MRPL22, BATF3, SMN2, TAF9BP2, GHSR, HTRA1, TPO, ANKRD36BP2, TRIM17, CXCR4, PFDN5,
CYP4F8, PPP1R14B, TRAFD1, SLC10A3, IFNGR2, CCN6, PDCL3P5, TLX1, SLC30A10, FBXO24, GRM8, XDH, ROS1, MVD, KIFC3, STK16, SLC13A4, ZNHIT2, CCDC15, FGGY, ADGB, CYP4A11, MEAF6, BLVRB, PAK6,
ZNF839

Targets supported by Microarrays, PAR-CLIP (102):
ZNF551, PRPS2, LIN28A, SEM1, ZNF195, RBMS2, PSTPIP2, FICD, TRIM13, SMNDC1, MRPS2, POLR2F, ACADM, LIF, ZBTB38, RNF187, CYB561D2, LPCAT1, CYTH1, CCN1, MLXIP, LAMA3, BRD8, CTSZ, COMMD3,
ZWINT, GABBR1, FKBP9, PIP5K1C, NOP2, RASSF9, KCTD14, QDPR, DONSON, G6PD, MPV17, ITGA3, JUN, KANSL3, SNX2, ANKRD46, IFIH1, SDC3, MREG, TAFAZZIN, EPHX1, SLFN12, RAB8A, CENPQ, PSMD5,
ARID3B, ZNF85, NUDC, WDR4, CXorf38, DAB2, PARP6, CIB1, TLR1, ZSCAN16, MRPS18B, RNF111, SLC35D2, DUSP22, RRP15, SOX5, IGHMBP2, CAV2, CATSPERB, ALPI, MRPS16, CCL2, TBC1D2B, C8orf33, SEC61A2,
RYR3, FKRP, CBX6, RNF38, TKFC, TK1, LSM1, KANK2, POLE3, BNC2, DNAJB4, CYP24A1, WLS, DMAC2, MTCP1, TTI2, POLG, GABARAP, OXCT1, PDCL3, HEXA, CDIPT, LSM3, CNPY3, SLC38A10,
GFUS, CAD

Targets supported by Microarrays, qCLASH (2):
FTH1, QARS1

Targets supported by PAR-CLIP (1070):
MED21 RRM2 CHAMP1 PAQR7 TBC1D20 EIF4EBP1 HMBS PNMA5 TRIM50 BPGM B2M MOB3C EDF1 NGRN STMP1 NDUFAF2 COA8 PRPF19 TTLL12 ATP1B1 EFHD2 TRIM52 BOC WBP1L HSD17B4
RASA3 CYB561 KHDRBS1 ALKBH8 MTRNR2L5 MGAT1 PARP1 MED15 PGBD1 CKAP4 HMGB3 TM2D3 MAN2A2 ZBTB45 HAO1 SUGT1 KREMEN1 SHFL RAB15 NDUFB3 ATAD5 ZNF449 FREM2 PPP3R1 POLR1H
IGSF8 KCTD2 FECH FASTKD5 VGLL4 PTP4A2 WIZ OLFML1 DCPS ZNF627 ECHDC1 NIPAL1 ARHGAP30 TRIM11 CD99 ITGB1 UBIAD1 ENSG00000285304 HNRNPC UBXN2A NFKB2 SP140L HOXA1 NTRK2 ZNF776
DNAJC16 RPL23A MISP PPIE HSPA5 SGPL1 SRI ZNF774 RERG DSC2 ZNF568 INO80E SPEG UCK1 PYGO1 FHIP1B OR2B6 SLC11A2 TACO1 B4GALT2 FAT2 RPS6KA4 SUN2 SLC25A44 TMEM51
EVI5L UQCC4 ZNF33A WDR20 BEND7 TMEM186 GTPBP1 RELT DIMT1 ANKRD10 TMED3 RSU1 CTDSP2 MRPL51 HTR1F NR0B1 ZNF761 GRAMD1B ACSS3 ACACB MRGBP RASSF3 ASB4 TIPIN ATPSCKMT
ZNF185 ATP13A3 BCLAF3 ZNF552 ZC3H18 PTPN9 STX11 IKBKB DMPK SYVN1 RHOH PIWIL4 ZNF37A XRRA1 DUS1L CAMK2N2 MRPS25 PDRG1 CAPRIN2 LRRC8C LSM2 ZNF735 VWA3B PPP1R1C NSFL1C
CHFR TRMT10C GTF3A ADGRF1 MPLKIP COL7A1 OGFOD3 INPPL1 ZNF273 NFKBIA EMG1 NAT16 MFN2 ATP6V0E1 CHURC1 SH2B2 RAB11A SUB1 C1QL4 ZNF676 SH3GL1 NELFB ZNF619 GBA1 CXCL5
PIK3C2A ANAPC15 FBXO7 NTN1 PABPN1 PXYLP1 SYMPK IDH3B TGDS PSMD9 ELAVL1 ETV1 PIGW NOP14 DCAF8 CCDC186 ZFP41 BEND4 OTUD4 FRMD8 AOC2 TMEM86A DAZAP2 RNASEH2A SIDT2
ITGA8 TRIT1 ZNF365 SACK1H ATP5PD SOCS2 MYBL2 H1-2 HINT3 EGLN1 CUTC TIMM50 HMGCR GADD45B TCF3 NKIRAS2 C1S ZMYM5 ARHGDIA GID8 JMJD1C TBC1D22B CLDN12 STAP2 TTYH3
ZNF804A FAM111B P4HA2 RNF6 TTC33 MAP3K20 PELO CAPN15 SMOX KIAA1755 AQP3 CALCOCO2 ZNF692 CCDC43 LIN28B ITGAE MEPCE STOM MRNIP ABRAXAS2 KPNA1 TMED9 BAP1 TUT1 ENTR1
CALM2 FPGT ACTG1 TBC1D22A IRAK1 PIR RHBDD1 ZBTB40 TAB2 LRRN1 PGAM5 CIAO2B GLIPR2 MACROD2 RPL23 CFLAR PEX6 FLVCR2 RNASE4 TRMT6 CORO6 AHNAK ZNF670 IP6K2 NDUFAB1
PTMA COL19A1 EN2 ELFN2 MXD4 AKAP8L LUC7L2 FUT2 HPGD PPIA CNN3 LIPG TMEM39B CD38 TMEM267 AUTS2 HNRNPU FRMD4B RIOK3 CGAS EIF5AL1 MANF LMF2 ABHD10 TBL3
LLPH FKBP8 MEX3C ISG20L2 CLDN11 NEXN UBAC2 ZNF625 KDELR2 KLHL6 CLPTM1 TRAF3IP3 FNTA TCF20 SETD7 CLK2 PPP1R27 ZBTB35 RCE1 RAB14 LITAF KIRREL1 HOXD9 RMP64 PNKD
B4GALNT1 RNF41 TMEM129 GSE1 ZNF706 RILPL2 NDUFS2 ADAMTS20 TMEM259 SMG9 MAP2K7 MALT1 ZFP69B NPM1 EXOG BAG6 ELP5 WDR82 PNP METTL15 RBM39 TRABD2B C1GALT1 B3GNT5 THAP6
CR2 GPAM AAAS RPS15A GNPDA1 CTNNA1 FAM47C ATF7 PRR12 EDA2R CDC37L1 STRADB FADS1 RPL3 ARFGAP1 CHRFAM7A ZNF395 SELENOI E2F2 CLDND1 PIGS CCT4 FBXL14 KLHL25 SYNPO
CDR2 MYL6B DAZAP1 ZNF621 PSMF1 ATG16L1 MAPKAPK2 ATP8B2 GCC1 ZNF689 ARHGEF18 POLR2D GPR15 CLMP LATS2 AK2 SREBF1 PITX2 BAX ZFPL1 CRK RB1 SPRTN UBE2T SETD4
ABCF3 MED6 EZH2 CLK3 PEA15 BZW2 IGF2 MICB SHMT2 TRIM25 RGP1 BSPRY ZNF768 APTX MCM2 GLP2R AMBRA1 PKMYT1 MGAT5B ATF4 AHCY UBA52 C3orf52 COMMD2 MS4A1
XRCC3 ERCC3 FLII TMEM25 CA13 PEX5 DNAH8 NEURL1B UBFD1 COQ10A PCYT1A PRRG2 HOMER2 GLMP ERRFI1 SERINC3 CEBPZOS COMMD6 ZFP90 LAMB3 SH2B1 SMAD3 PSME2 BATF2 UMAD1
ZMIZ2 TWF1 PRR16 RBM43 EGLN3 PYCR2 SPART MPPE1 WDR41 VMA22 TXNL4A ZNF679 JPH1 ST3GAL3 HGH1 MYH4 SPINDOC ZBTB7B OCLN SHMT1 C11orf24 CDC37 ACO2 PPAN-P2RY11 OLR1
EID2 GFOD1 IFI44L MRI1 TRAF7 TMEM121B KCNG1 IGSF9 GAPDH KLC2 HCFC1 RUSF1 TAS2R20 CSRNP1 TSC22D4 TMEM68 PPP1CA CALML4 RBM11 GAA NACC1 ABITRAM KAT2A CFAP54 ERN1
CD82 ALKBH5 ZMYND15 SIRT7 SIK1 SHROOM1 PARD6G SIGMAR1 OTOF CENPO DEPDC4 SDHC SLC6A4 ZFYVE19 CTSL RPL31 NLGN3 ZNF429 CBFB TBC1D17 CDH24 B4GALT7 EPPK1 PRPF18 THAP11
THAP5 PTPRS ZNF384 CASP8AP2 RBX1 ZNF75A ZNF730 MRPL49 TNFRSF12A PCDH10 TAF1A FBXL18 PHB1 AMPD2 ZC3HAV1 YARS2 NUP58 SAMSN1 PPIH BASP1 SLC39A7 RADX CDCA5 BRAT1 ZNF91
ACTN4 NBL1 LEP CYP2S1 STIP1 MIMS1 SERTAD2 BET1L NUDT9 FIBCD1 NUCB1 ACE AHR SNRPE ARGLU1 UBE2D3 TPD52 RPUSD3 VSIR C12orf76 SLC27A4 METTL23 COPS5 TRIM61 ZNF217
DMAC1 PLA2G4A NIT1 MGST1 OASL NUDT4 EIF2B2 HLA-A C11orf58 TUBB6 DNPEP TBC1D5 TSPAN33 TNFRSF10D LTBR TOMM7 AP2A1 RDX IGF2BP2 DNAJC14 WDR12 AQP11 MACC1 TMEM39A GIT2
TMEM216 THRAP3 CNNM4 ATF6 TBX1 VCL BNIP3L RPF1 TMEM170A STING1 IRF8 SZRD1 TEX261 ZNHIT3 JUNB CLYBL NDUFB10 NECAP1 NALF2 GJA3 SNHG32 RAPGEF1 MRPL34 MECP2 CTNNBL1
TSHZ3 VPS72 SHPK MNX1 EHMT1 HIST1H3B DMTF1 MLX PLPP3 HSPA1B BRINP3 MYL6 GCNT4 EYA4 TMEM41A RAB5C BCL11A TMEM161A H3-3B MAU2 CC2D1A RARA MAPK11 VCF2 POM121
FAM53C PDP2 ITPA OAS3 RPS29 ALG11 SKIC3 PGD ZNF445 WDR33 TFPI GCSAM TMEM223 NBPF15 JRKL TNRC6A BRI3BP RGMB KLHL12 ZMAT3 RPP38 NAGA CKB TCF4 NAB2
ZNF282 ASPDH MTCL1 RBM6 SSR1 CASP2 DNAH7 MOSMO MYD88 ZNF318 RAD51AP1 PISD BIRC5 BAIAP2 SDHAF1 TKT TMSB10 SS18L2 MVK ECHDC2 ZNF518A MAP1S MKRN3 CREBZF ANAPC5
POLM TRIM35 PPP2R1A CWH43 PNPLA2 FBXL3 ATXN3 TRAPPC6B SPTBN5 ARRDC1 C11orf52 DAB2IP NCKAP5L DSE MAP3K13 NUCLEOLIN GPR65 AREG FBXO48 PARP11 ZDHHC3 IGLL5 DBI SIRT4 MAF1
USP27X PLCB3 NPLOC4 REST RHOT1 PDP1 NIP7 PIWIL1 ADA CARHSP1 SSBP1 ESS2 PARD6B CEACAM19 TRIM21 ARNT ARID1A MIS12 METTL8 SP100 PRCC OARD1 IL27RA GNAS LIMD1
HDAC2 ANKRD9 PNPT1 MASTL ZNF738 RPL35 ZNF675 NEK2 UBE3B ZFP82 KAT5 NR2F6 SLC35E2B PCBP2 VPS26C HOXB9 BCAP29 GPR83 KCNH2 TRABD NAALADL2 ZSWIM8 PXT1 ACOT11 ARID3A
TRUB2 CENPH SRSF6 GTF2F2 SNAP47 CLN8 CDKN1B SUMO3 ARHGEF1 PCDHGB3 NDUFB2 PITHD1 HLA-DRA STMN1 RNPS1 PEBP1 PLEK ZC3H10 AMMECR1 POP1 TGFB1 PCDHGA1 AIF1L WWC2 ZIK1
ARHGAP23 CCDC14 PAX5 RTF2 ZNF800 ZNF850 POLD2 MRTFA IL17RD LSM4 PHACTR4 ANKRD42 B3GALT5 IL1B CRAMP1 TMED7-TICAM2 TAPBP CYP2U1 C4orf46 HEMK1 ING5 YIPF6 RMP24 UBC ACOT9
ZFP64 SASH3 NOG HMMR WDR37 STARD3 DGCR8 PHACTR2 RUBCN ZNF701 CENPM TPD52L1 TPM4 RIPOR1 RBM4 NDUFV1 UNC5B RAP1GAP2 SUGP1 COQ7 OAS2 APOBEC3C ADAM15 NINL NPC2
SLC39A10 PPM1B HSPB8 ANKRD54 RRAS BUB1B TEX264 WDR13 GBP1 CDC25C ATN1 NISCH TOMM6 RCC1 REXO1 KLHL23 RPP14 PRKX WARS2 JPT1 RHEBL1 GRINA ZNF678 PTPN2 HAX1
SIAE PAFAH1B2 FCRLA PDE4D TRIM65 AKNA SUPT16H SNRK YIPF3 H2AZ1 TMTC4 DRG1 ATOSA SNX15 CNTF RELA ASCC2 SAFB2 GLIS2 CEP128 MRPL19 XPNPEP2 THRA CABLES2 C21orf91
ACSS1 ADISSP FAM241A FANCG MRC2 ZNF567 FBRS TMEM201 TMEM94 TPM2 DDX59 KPNA2 PARD3 KLF13 SMARCC2 ZHX3 PRMT9 SEC22C KIAA0930 PTGES2 PUDP SLC8B1 IMPDH2 NQO2 USP51
ZC3H11B SLIRP FAM234A PPP1R15B POLR1D DDIAS CENPU AP1S3 SUCNR1 STAT2 CTDSP1 BBS4 ANKRD13B LTBP4 H6PD COX6C TP53INP2 KEL RRP7A UNG ESRP2 TMX2 GOLGA2 ARHGEF2 TOR2A
ZNF740 EIF1AD LDAF1 KCNH3 MAP2K3 TBKBP1 PLEKHB2 TNFAIP1 UVSSA RAC3 KCNJ15 POLD1 NKX6-1 ARAP3 LAMB2 AAR2 MTRNR2L8 ELK4 PRKCH MOB3A PNPLA8 RAD23A HMGB2 RBMXL2 PLEKHO1
CALM3 IST1 SLC37A3 KRT81 MANBAL WDR27 ORC1 PDCD5 LY75 PARP9 MCAM USP26 ZSCAN29 ASAP3 STN1 CEP192 FIGN EIF4ENIF1 SLC25A33 LDHB PLCL2 HLA-DQA1 MRPS7 ATF7IP2 NPRL3
DNASE1 PLEKHH3 DENND2C THEMIS2 MFAP5 ZNF48 MX1 CDT1 BLOC1S6 AURKAIP1 VPS52 MYH11 AREL1 NDST1 SRC AZIN1 RUNX3 SLCO4A1 DRG2 FAM13A BCAS4 HDGF NAF1 ATG4D ACLY
P3H3 STRN4 RFX1 ZNF585B KDELR3 SNX11 ASB1 EPCAM SLC10A5 METTL21A YRDC TRIM27 DDX47 C3orf38 ORMDL3 YDJC ZNF574 ENSG00000204422 SARM1 RWDD1 KCTD19 NDUFS3 ZSCAN32 PPARGC1A DDOST
TFDP2 B3GNT3 ZNF317 FAN1 NPR3 TNFAIP8 RUNX1 TMEM242 HELB TCOF1 DKC1 TRIM8 SGTA EXPH5 MCOLN2 MOB1B TAF9 ACAD8 TMPRSS2 ZNF432

Targets supported by PAR-CLIP, qCLASH (6):
- EIF4B (eukaryotic translation initiation factor 4B)
- MT-CO1 (mitochondrially encoded cytochrome c oxidase I)
- MTAP (methylthioadenosine phosphorylase)
- REEP5 (receptor accessory protein 5)
- SELENON (selenoprotein N)
- SKP2 (S-phase kinase associated protein 2)

Targets supported by qCLASH (27):
- IMP4 (IMP U3 small nucleolar ribonucleoprotein 4)
- OR6C4 (olfactory receptor family 6 subfamily C member 4)
- H4C15 (H4 clustered histone 15)
- ENSG00000255439
- UBASH3B (ubiquitin associated and SH3 domain containing B)
- LRRK1 (leucine rich repeat kinase 1)
- TMEM107 (transmembrane protein 107)
- MT-ND5 (mitochondrially encoded NADH dehydrogenase 5)
- C3orf62 (chromosome 3 open reading frame 62)
- MT-ND2 (mitochondrially encoded NADH dehydrogenase 2)
- ASB13 (ankyrin repeat and SOCS box containing 13)
- RPS6 (ribosomal protein S6)
- AKR1B1 (aldo-keto reductase family 1 member B)
- CCT6A (chaperonin containing TCP1 subunit 6A)
- RRN3 (RNA polymerase I transcription factor RRN3)
- DSG3 (desmoglein 3)
- RAB1A (RAB1A, member RAS oncogene family)
- MT-ATP6 (mitochondrially encoded ATP synthase 6)
- CCT2 (chaperonin containing TCP1 subunit 2)
- OTUB2 (OTU deubiquitinase, ubiquitin aldehyde binding 2)
- HOXA10-HOXA9 (HOXA10-HOXA9 readthrough)
- IVD (isovaleryl-CoA dehydrogenase)
- NUAK2 (NUAK family kinase 2)
- HOXD1 (homeobox D1)
- MT-ND4L (mitochondrially encoded NADH 4L dehydrogenase)
- RPS24 (ribosomal protein S24)
- CPSF4 (cleavage and polyadenylation specific factor 4)
